GO term: nuclear envelope
Species: Saccharomyces cerevisiae S288C
Database: Gene Ontology annotations
Description: The double lipid bilayer that encloses the nucleus, separating its contents from the cytoplasm. It consists of an inner and outer nuclear membrane, with an intermembrane space (20-40 nm wide, also called the perinuclear space) between them. The envelope is supported by the nuclear lamina and contains nuclear pore complexes, which regulate molecular transport.
Identifier: GO:0005635
Parent terms: is a organelle envelope; part of nucleus; part of endomembrane system
Child terms with annotated genes: nuclear envelope lumen (5); nuclear pore (55); nuclear membrane (97); microtubule organizing center attachment site (4); nuclear membrane protein complex (5)
Aspect: cellular component
Evidence codes: EXP inferred from experiment; HDA high-throughput direct assay; IBA biological aspect of ancestor; IDA direct assay; IEA electronic annotation; IMP mutant phenotype; NAS non-traceable author statement

Genes annotated directly (104):
- OPI1 (transcriptional regulator OPI1): located in, IDA PMID:15192221
- NUP100 (FG-nucleoporin NUP100): located in, NAS PMID:29539637
- KAP114 (karyopherin KAP114): is active in, IBA | located in, IEA
- PRY1 (sterol-binding protein): located in, HDA PMID:11914276
- COS8 (Cos8p): located in, IDA PMID:12051917
- UIP3 (DUP240 family protein UIP3): located in, IDA PMID:11056382
- SRC1 (Src1p): located in, IDA PMID:16929305; IEA
- HMG2 (hydroxymethylglutaryl-CoA reductase (NADPH) HMG2): located in, EXP PMID:14562095; IDA PMID:8744950; IEA
- NUP133 (Nup133p): located in, NAS PMID:29539637
- CNM1 (Cnm1p): is active in, IDA PMID:34694322
- KAP122 (Kap122p): is active in, IBA | located in, IEA
- NUP42 (FG-nucleoporin NUP42): located in, NAS PMID:29539637
- NUP82 (linker nucleoporin NUP82): located in, NAS PMID:29539637
- POM152 (Pom152p): located in, NAS PMID:29539637
- GCR1 (transcription regulator GCR1): located in, IDA PMID:15817685
- APQ12 (Apq12p): located in, IDA PMID:15273328; IDA PMID:26432634
- NDC1 (Ndc1p): located in, IDA PMID:20498018; NAS PMID:29539637
- HEH2 (Heh2p): located in, IDA PMID:16929305; IEA
- POM34 (Pom34p): located in, NAS PMID:29539637
- NIC96 (linker nucleoporin NIC96): located in, NAS PMID:29539637
- GLE1 (nucleoporin GLE1): located in, NAS PMID:29539637
- NUP159 (FG-nucleoporin NUP159): located in, NAS PMID:29539637
- CSM1 (Csm1p): located in, IDA PMID:11489916
- DCV1 (Dcv1p): located in, IDA PMID:33002606
- SCS2 (phosphatidylinositol-binding protein SCS2): located in, IDA PMID:12727870; IDA PMID:25420878
- WBP1 (dolichyl-diphosphooligosaccharide-protein glycotransferase): located in, IDA PMID:1724755
- GCR2 (Gcr2p): located in, IDA PMID:15817685
- THP1 (Thp1p): located in, IDA PMID:12206772; IEA
- PBR1 (putative oxidoreductase): located in, HDA PMID:14690591
- TRM1 (tRNA (guanine26-N2)-dimethyltransferase): located in, IDA PMID:7599275
- POM33 (nucleoporin POM33): is active in, IDA PMID:20498018
- PTC7 (type 2C protein phosphatase PTC7): located in, IDA PMID:19564484
- NUP1 (FG-nucleoporin NUP1): located in, NAS PMID:29539637
- NTF2 (Ran GTPase-binding protein NTF2): located in, IDA PMID:8702493; IEA
- SWH1 (oxysterol-binding protein related protein SWH1): is active in, IBA | located in, IDA PMID:12727870; IEA
- NUP60 (FG-nucleoporin NUP60): located in, NAS PMID:29539637
- BRR6 (Brr6p): is active in, IDA PMID:11483521; IDA PMID:26432634; IBA | located in, IDA PMID:11483521; IDA PMID:26432634; IEA
- SEC13 (GTPase-activating protein SEC13): located in, NAS PMID:29539637
- NSP1 (FG-nucleoporin NSP1): located in, NAS PMID:29539637; IEA
- SAC3 (Sac3p): located in, IEA
- NUP157 (Nup157p): located in, NAS PMID:29539637
- NUP192 (Nup192p): located in, NAS PMID:29539637
- MLP2 (Mlp2p): located in, IDA PMID:10085285; NAS PMID:29539637; IEA
- LIP1 (sphingosine N-acyltransferase subunit LIP1): located in, HDA PMID:14690591
- HAS1 (ATP-dependent RNA helicase HAS1): located in, IDA PMID:10684247
- MPS3 (Mps3p): is active in, IBA | located in, IDA PMID:17495028; IEA
- BRL1 (Brl1p): is active in, IBA | located in, IDA PMID:15882446; IDA PMID:26432634; IEA
- SRP1 (karyopherin alpha): located in, IDA PMID:7622450
- NUP120 (Nup120p): located in, NAS PMID:29539637
- PER33 (Per33p): located in, IDA PMID:20498018
- UIP4 (Uip4p): located in, IDA PMID:11056382; IEA
- RRT12 (Rrt12p): located in, IDA PMID:19779569
- UIP5 (Uip5p): located in, IDA PMID:11056382
- GLE2 (RNA export factor GLE2): located in, NAS PMID:29539637
- ULP1 (SUMO protease ULP1): located in, IDA PMID:10713161; IDA PMID:20647537
- NSR1 (Nsr1p): located in, IDA PMID:1706724
- NVJ1 (Nvj1p): located in, IDA PMID:10888680
- SSM4 (E3 ubiquitin-protein ligase SSM4): located in, IDA PMID:11641273
- BBP1 (Bbp1p): located in, IDA PMID:28356353
- NUP53 (FG-nucleoporin NUP53): located in, NAS PMID:29539637
- MMS21 (SUMO ligase MMS21): located in, IDA PMID:15738391
- NUS1 (ditrans,polycis-polyprenyl diphosphate synthase): located in, HDA PMID:14690591
- NUP116 (FG-nucleoporin NUP116): located in, NAS PMID:29539637
- SEC39 (Sec39p): located in, HDA PMID:14690591; IDA PMID:15942868
- CTS1 (chitinase): located in, HDA PMID:11914276
- CSA1 (Csa1p): located in, IDA PMID:15282802
- PRM3 (pheromone-regulated protein PRM3): located in, IDA PMID:12514182; IMP PMID:12514182
- CDC31 (centrin): located in, EXP PMID:10684247; IEA
- NUP49 (FG-nucleoporin NUP49): located in, HDA PMID:11914276; NAS PMID:29539637
- MLP1 (Mlp1p): located in, IDA PMID:10085285; NAS PMID:29539637; IEA
- GPI19 (phosphatidylinositol N-acetylglucosaminyltransferase GPI19): located in, HDA PMID:14690591
- SNF7 (ESCRT-III subunit protein SNF7): is active in, IBA | located in, EXP PMID:25303532; IEA
- PGA2 (Pga2p): located in, HDA PMID:14690591
- NUP85 (Nup85p): located in, NAS PMID:29539637
- ASM4 (FG-nucleoporin ASM4): located in, NAS PMID:29539637
- COS10 (Cos10p): located in, HDA PMID:11914276
- NUD1 (Nud1p): located in, IEA
- PRI2 (DNA primase subunit PRI2): located in, IDA PMID:15282802
- NUP188 (Nup188p): located in, NAS PMID:29539637
- KAP95 (karyopherin beta): located in, IDA PMID:7622450
- OSH2 (oxysterol-binding protein related protein OSH2): is active in, IBA | located in, IDA PMID:25420878; IEA
- POL12 (DNA-directed DNA polymerase alpha subunit POL12): located in, IDA PMID:15282802
- ASP3-1 (asparaginase ASP3-1): located in, HDA PMID:11914276
- YKU70 (ATP-dependent DNA helicase YKU70): located in, IDA PMID:10638763
- NUP170 (Nup170p): located in, NAS PMID:29539637
- WSS1 (metalloendopeptidase WSS1): located in, IDA PMID:18336552
- MPS2 (Mps2p): located in, IDA PMID:10397772; IDA PMID:28356353
- NUP84 (Nup84p): located in, NAS PMID:29539637; IEA
- CDC42 (Rho family GTPase CDC42): located in, IDA PMID:32556066
- NUP57 (FG-nucleoporin NUP57): located in, NAS PMID:29539637
- MSC1 (double-strand break repair enhancer MSC1): is active in, IDA PMID:39021806
- PGA1 (Pga1p): located in, HDA PMID:14690591
- HMG1 (hydroxymethylglutaryl-CoA reductase (NADPH) HMG1): located in, EXP PMID:14562095; IDA PMID:8744950; IEA
- SNL1 (Snl1p): located in, IDA PMID:9450961
- CSE1 (importin-alpha export receptor): is active in, IBA | located in, IDA PMID:9857050
- PCT1 (choline-phosphate cytidylyltransferase): is active in, IBA | located in, IDA PMID:12200438
- UBX7 (Ubx7p): located in, IDA PMID:14755638
- CAB5 (putative dephospho-CoA kinase): located in, HDA PMID:14690591
- DYN2 (dynein light chain): located in, NAS PMID:29539637
- SLI1 (N-acetyltransferase): is active in, IDA PMID:15025559
- SEH1 (Seh1p): located in, NAS PMID:29539637
- NUP2 (nucleoporin NUP2): located in, NAS PMID:29539637
- ERG29 (Erg29p): located in, HDA PMID:14690591
- SLD7 (Sld7p): located in, HDA PMID:14690591

Genes annotated directly: is active in, IBA (8):
MTR10, CHM7, MAD1, VPS60, SXM1, VPS20, KAP120, NMD5

Complexes and other annotated entities (4):
- Importin complex, KAP60-KAP95: located in, IDA PMID:7622450
- MPS2-BBP1 spindle pole body anchor complex: located in, IDA PMID:28356353
- Nem1-Spo7 phosphatase complex: located in, IDA PMID:9822591
- Nuclear pore complex: located in, NAS PMID:29539637

Further genes annotated to more specific terms (63):
- AIM44 (Aim44p)
- ALG14 (N-acetylglucosaminyldiphosphodolichol N-acetylglucosaminyltransferase anchoring subunit ALG14)
- ASI1 (putative ubiquitin-protein ligase ASI1)
- ASI2 (Asi2p)
- ASI3 (putative ubiquitin-protein ligase ASI3)
- ATG39 (Atg39p)
- CEX1 (COPI-interacting protein CEX1)
- CSM4 (Csm4p)
- DBP5 (ATP-dependent RNA helicase DBP5)
- DGK1 (diacylglycerol kinase)
- GAL83 (Gal83p)
- GFD1 (Gfd1p)
- GPI17 (GPI-anchor transamidase GPI17)
- GSP1 (Ran GTPase GSP1)
- GSP2 (Ran GTPase GSP2)
- GTT3 (Gtt3p)
- HMX1 (Hmx1p)
- JEM1 (Jem1p)
- KAP104 (Kap104p)
- KAP123 (karyopherin KAP123)
- KAR5 (Kar5p)
- LDB16 (Ldb16p)
- LOS1 (Ran GTPase-binding protein LOS1)
- LRO1 (phospholipid:diacylglycerol acyltransferase)
- MAK11 (Mak11p)
- MEX67 (Mex67p)
- MIG1 (transcription factor MIG1)
- MSC2 (metal cation transporter MSC2)
- MTR2 (Mtr2p)
- MYO2 (myosin 2)
- NBP1 (Nbp1p)
- NEJ1 (Nej1p)
- NEM1 (Nem1-Spo7 phosphatase catalytic subunit NEM1)
- NPL4 (nuclear protein localization protein 4)
- NSG1 (Nsg1p)
- NSG2 (Nsg2p)
- NUP145 (nucleocytoplasmic transporter NUP145)
- NUR1 (Nur1p)
- NVJ2 (Nvj2p)
- PAH1 (phosphatidate phosphatase PAH1)
- PML39 (Pml39p)
- SBH2 (Arf family guanine nucleotide exchange factor SBH2)
- SCP160 (Scp160p)
- SEC63 (protein-transporting protein SEC63)
- SNF1 (AMP-activated serine/threonine-protein kinase catalytic subunit SNF1)
- SNF4 (AMP-activated serine/threonine-protein kinase regulatory subunit SNF4)
- SPO1 (putative carboxylic ester hydrolase)
- SPO7 (Nem1-Spo7 phosphatase regulatory subunit SPO7)
- SSS1 (translocon subunit SSS1)
- STE14 (protein-S-isoprenylcysteine carboxyl O-methyltransferase)
- STE24 (zinc metalloprotease)
- STS1 (Sts1p)
- SUS1 (Sus1p)
- TBS1 (Tbs1p)
- TRL1 (tRNA ligase)
- VAC8 (protein anchor VAC8)
- VPS13 (membrane morphogenesis protein VPS13)
- VPS4 (AAA family ATPase VPS4)
- VTC1 (Vtc1p)
- YCK3 (casein kinase YCK3)
- YPF1 (aspartic endopeptidase)
- YRB1 (Ran GTPase-binding protein YRB1)
- YRB2 (Yrb2p)
